Gene set: Erythema Nodosum
Species: Homo sapiens
Database: Harmonizome dataset CTD Gene-Disease Associations
Description: An erythematous eruption commonly associated with drug reactions or infection and characterized by inflammatory nodules that are usually tender, multiple, and bilateral. (Human Phenotype Ontology, HP_0012219)
Link: http://ctdbase.org/detail.go?type=disease&acc=MESH:D004893
Set type: disease
Association: gene-disease associations by manual literature curation
Measurement: association by literature curation

Genes (8):
- CYP3A4 (cytochrome P450 family 3 subfamily A member 4)
- IL6 (interleukin 6)
- IL4 (interleukin 4)
- TNF (tumor necrosis factor)
- ABCB1 (ATP binding cassette subfamily B member 1)
- CASP8 (caspase 8)
- CYP1A2 (cytochrome P450 family 1 subfamily A member 2)
- GPX2 (glutathione peroxidase 2)
